# GO0008588 release of cytoplasmic sequestered nf kappab

Organism: Homo sapiens
Source: miEAA, miRWalk GO mature

microRNAs (4):
hsa-miR-149-5p hsa-miR-26b-5p hsa-miR-335-5p hsa-miR-484
